# MYC (MYC proto-oncogene, bHLH transcription factor) (part 8 of 9)

Organism: Homo sapiens
Source: UniBind robust binding sites
Method: ChIP-seq peaks with a well-placed motif match, within 1000 bases of a transcription start site; from most of the collection's experiments

Genes with a site, most supported first, continued:
TRAJ49 TRAJ24 TRAJ23 MMP14 JPH4 NYNRIN ENSG00000289111 RALGAPA1 SFTA3 NKX2-8 RNU6-886P LINC00517 CLEC14A ENSG00000286123 LOC105370489 FDPSP3 GPR135 RNU7-116P PPP1R36 AL391262.1 AL157996.2 ENSG00000274397 ENSG00000258376 ABCD4 ENSG00000289844
ENSG00000289347 SNW1 SLIRP-OT1 GPR65 KCNK13 CATSPERB AL133240.1 AL122023.1 ASB2 IFI27L2 AL390254.1 AL133467.2 ENSG00000259059 LINC01550 AL162151.1 ENSG00000235785 MIR345 AL132711.1 ENSG00000275161 ENSG00000259023 AMN ENSG00000288610 RPL21P12 ENSG00000270705 AL161669.3
AL132712.2 RPS20P33 ENSG00000254279 IGHV1-3 IGHV3-7 IGHV3-15 IGHVIII-47-1 IGHV3-71 IGHVIII-82 LOC283683 PDCD6IPP2 GREM1 GREM1-AS1 EMC7 PGBD4 GJD2 GJD2-DT PAK6-AS1 NDUFAF1 ENSG00000260282 UBR1 EPB42 ENSG00000262560 DUOX1 AC051619.7
ENSG00000259354 FBN1-DT TIPE3 BCL2L10 ENSG00000230183 LINC00926 AC025271.3 LIPC-AS1 ENSG00000259353 ENSG00000259738 LACTB SNORA24B LCTL ITGA11 U3 INSYN1 PML ISLR2 ENSG00000260103 AC012435.3 NRG4 RN7SL278P PSTPIP1 ENSG00000279694 CHRNA3
RPL21P116 AC015871.4 CFAP161 RPS17 ENSG00000284803 ENSG00000260836 FSD2 ALPK3 HAPLN3 ZNF774 FES ENSG00000258527 ENSG00000289017 NOP35P1 LETR1 ENSG00000259363 DNM1P46 PCSK6-AS1 LINC02348 DDX11L10 ENSG00000260803 RGS11 MIR3176 WFIKKN1 Z97653.1
GNG13 AL031008.1 LMF1-AS1 ENSG00000280062 MAPK8IP3-AS1 MIR6768 FLYWCH1-AS1 AC004233.3 RNU1-125P AC006111.1 C16orf89 AC018767.1 AC012178.1 ENSG00000261617 CIITA AC133065.1 PRM3 ENSG00000260488 ENSG00000241641 AC109597.2 LINC02130 AC130651.1 XYLT1 RNU4-46P LOC107984888
ENSG00000280400 LINC01567 AC133552.5 LOC102723536 ENSG00000271495 ENSG00000291188 RN7SKP127 AC106782.5 ZNF629 AC135050.3 PYCARD PYCARD-AS1 ENSG00000261800 AC018558.1 MYLK3 CNEP1R1 LINC02128 HNRNPA1L3 MPHOSPH10P1 IRX6 SLC6A2 AC092140.1 MT3 ENSG00000260549 ENSG00000291105
ENSG00000279803 CCL17 ADGRG1 ENSG00000265690 CYB5B ENSG00000289937 AC116667.1 GABARAPL2 LINC02125 AC079414.3 ARLNC1 PKD1L2 SDR42E1 ENSG00000261471 CRISPLD2 AC025280.2 RNU1-103P FOXL1 AC093519.2 AC134312.1 ENSG00000289563 IL17C ENSG00000205018 AC092120.1 ENSG00000287351
ENSG00000267048 AC133919.2 SCGB1C2 ENSG00000263017 MIR22 ENSG00000262445 AC116914.1 GGT6 ENO3 ZFP3 ZFP3-DT AC087500.2 SMIM48 ALOX12 SLC16A11 TMEM95 AC026954.3 ENSG00000277957 ENSG00000263684 MYOCD AC005277.1 AC093484.4 SNORD65 AC055811.1 MYO15A
LINC02076 ENSG00000167494 TVP23B EPN2-AS1 MFAP4 SLC47A1 AC004702.1 CCDC144CP AC087393.2 ENSG00000264970 AC129926.2 LGALS9 AC010761.4 ZNF207 MIR632 PSMD11 LOC105371734 ASIC2 SLFN13 ENSG00000270977 ENSG00000275944 CCL3L3 CCL4L2 LHX1 ENSG00000279119
PPP1R1B CSF3 ENSG00000265799 KRT10 AC099811.1 BECN1 MIR6781 IFI35 SOST ENSG00000267750 AC040934.1 HOXB-AS3 HOXB5 PRAC1 HOXB13 ENSG00000251461 SLC35B1 AC015795.1 AC027801.4 AC027801.3 WFIKKN2 CA10 TMEM100 OR4D2 SMG8
ENSG00000278863 MIR4729 AC025048.1 ENSG00000289926 BRIP1 ENSG00000279713 PSMC5 FTSJ3 MILR1 ENSG00000271779 RPL36AP48 AC007448.3 ENSG00000279880 LRRC37A16P ENSG00000267471 ENSG00000236770 CD300LD AC064805.1 ENSG00000270993 ERLN FOXJ1 CYGB AC015802.3 LOC105274304 AC100791.1
AC127496.4 ENSG00000289913 FSCN2 GCGR NPB ENSG00000279066 MIR4525 ENSG00000265907 AP001180.2 ENSG00000264714 PIEZO2 AP005264.4 ENSG00000279285 PPIAP56 CIDEA ZNF519 RPL34P32 AC007996.1 CHST9 KLHL14 AC104985.1 AC011815.2 LINC00907 ST8SIA5 ST8SIA5-DT
CFAP53 LINC01416 AC009271.1 WDR7 ENSG00000231544 ALPK2-AS1 RNU6-142P SERPINB8 LOC105372165 CCDC102B AC015819.2 CCND3P2 AC018445.1 AC114341.2 ENSG00000267736 RPS15P9 ENSG00000248015 LOC100288123 ENSG00000267125 ZNF556 GNA15 TEKTIP1 CACTIN-AS1 NMRK2 EBI3
SHD AC005339.1 DPP9-AS1 AC011471.2 AC008760.2 ENSG00000268614 FCER2 NFILZ ACTL9 AC020931.1 MIR199A1 MIR6793 TSPAN16 CNN1 ZNF433 ZNF20 LOC100289333 WDR83 C19orf67 PTGER1 TEKTL1 UCA1 CPAMD8 ENSG00000269095 TMEM221
UNC13A CIST1 LRRC25 FKBP8 NCAN HAPLN4 ZNF14 ZNF506 ENSG00000267581 ZNF737 ZNF85 ZNF431 LINC00664 RPSA2 SLC25A1P5 ERVE-5 AC005394.1 HPN-AS1 ENSG00000285526 CD22 ENSG00000288731 ENSG00000289246 DMKN ZFP14 AC074138.1
AC016590.1 ZNF793 ZNF793-AS1 ZNF571-AS1 MAP4K1-AS1 ACP7 SELENOV RAB4B ENSG00000171570 CYP2T1P AC243960.3 ENSG00000289298 LINC01480 ZNF221 ENSG00000288773 ENSG00000236807 LOC124900431 ENSG00000242675 NANOS2 NOVA2 AC011466.3 KDELR1 ENSG00000269706 NTF4 AC008687.3
ENSG00000283663 CD37 CPT1C AC011495.3 LOC105372435 LRRC4B SMIM47 KLK1 KLK15 ENSG00000268849 ENSG00000290859 ENSG00000268957 HAS1 FPR1 ZNF577 ZNF649-AS1 ZNF578 AC010332.3 ZNF702P ZNF160 ZNF677 LILRP2 TNNT1 GARIN5B AC020922.3
SHISA7 ZNF835 MIMT1 ZIM2 ZNF419 ENSG00000268107 TPRG1LP1 ZNF154 ZNF671 RNF225 ENSG00000229550 ENSG00000252238 AC092617.1 AC104794.4 LINC00570 LOC105373429 RNA5SP86 AC012065.3 ENSG00000228999 LINC01884 ITSN2 ENSG00000289567 ENSG00000235072 ENSG00000217643 DRC1
UCN MRPL33 RNA5SP90 SRD5A2 ENSG00000235848 LOC100506235 RNU4-49P LHCGR ENSG00000279956 EHBP1-AS1 LINC02576 RN7SL635P MEIS1-AS2 ENSG00000230525 ENSG00000203395 LINC01890 ENSG00000283586 LINC01143 DYSF SLC4A5 LOC102724482 CAPG CHMP3-AS1 CENPNP1 IGKV1-27
ENSG00000213355 AC103563.2 TRIM64FP AC008268.1 ANKRD23 ENSG00000270748 ZAP70 VWA3B AC092168.2 IL1R2 IL36R ENSG00000234177 AC012360.2 LINC01886 MIR4435-2 RPL34P8 ENSG00000289035 ENSG00000225398 PGM5P4-AS1 LOC102723413 SCTR LINC01101 LINC01823 AC010976.1 MYO7B
LINC01856 RAB6D AC073869.5 CCDC74A AC103564.1 ENSG00000290902 AC097532.2 AC097532.3 RAB3GAP1 ENSG00000289474 AC061961.1 GALNT5 AC007405.4 AC016737.2 LINC01305 CCDC141 STAT4 PLCL1 SCYL2P1 MIR1302-4 CRYGEP AC092844.1 LINC01494 ENSG00000228670 RNA5SP121
CCL20 PDE6D ENSG00000275157 ECEL1P2 ECEL1 AGAP1-IT1 LOC93463 COL6A3 FAM240C ENSG00000224160 SPEF1 RPL21P2 LAMP5-AS1 OTOR AL160411.1 RNU6ATAC34P ENSG00000280229 NKX2-4 LOC105372558 ENSG00000289590 CST9LP2 LOC110467522 DUX4L37 ENSG00000277112 ENSG00000290900
RNA5SP528 REM1 DEFB124 FOXS1 AL121583.1 NOL4L-AS1 C20orf203 ASIP ENSG00000279253 LOC124904972 SNORA71E SLC32A1 HNF4A-AS1 WFDC5 ENSG00000233352 WFDC2 ACOT8 ZSWIM3 SLC13A3 AL133520.1 EYA2-AS1 AL035106.1 LINC01273 LINC01429 LINC01524
TSHZ2 ENSG00000197670 AL157414.1 SPO11 ZBP1 ANKRD60 APCDD1L APCDD1L-DT AL132655.2 MIR296 RBBP8NL FLJ16779 IQSEC3P3 LOC105377134 ANKRD20A18P ABCC13 ENSG00000228600 ENSG00000288555 ENSG00000224602 MAP3K7CL AP000255.1 RNA5SP490 LOC101928107 LINC01426 ENSG00000223741
AP000697.1 KCNJ15 AF129408.1 TFF3 AP001625.2 LINC01679 KRTAP10-4 BX322557.1 LINC00316 PCBP3 DIP2A-IT1 FRG1FP CU104787.1 ENSG00000283023 ENSG00000290931 TMEM191B AC000082.1 CLDN5 IGLV4-69 IGLVI-68 IGLV4-60 IGLV5-45 IGLV1-44 IGLV3-21 IGLV4-3
ENSG00000211673 ENSG00000211678 UPB1 ADORA2A-AS1 ENSG00000237601 ENSG00000277941 LINC01638 MN1 CABP7 CABP7-DT SEC14L4 SELENOM LARGE-AS1 ENSG00000232081 LARGE1-AS1 ISX AL049747.1 APOL6 APOL1 LOC100506271 AL031587.3 ENSG00000286144 AL021707.3 AL021707.5 LOC107985563
MIURF GRAP2 CSDC2 LOC105373044 PHETA2 ENSG00000227370 PNPLA5 NHIP TTLL8 MAPK11 ENSG00000224318 LINC01266 LINC00852 ATP2B2 RPL13AP27 LINC02022 AC093496.1 COLQ AC090953.2 KCNH8 LRRC3B ENSG00000225386 ENSG00000287958 LOC105377043 CCK
AC018358.1 ZNF35 LARS2 SLC6A20 ENSG00000288720 ENSG00000226933 LRRC2-AS1 PRSS43P PTH1R MIR1226 AMT UBA7 ZMYND10 LOC101928965 IQCF2 ENSG00000242849 ENSG00000280003 ITIH1 LINC00698 CCDC137P1 CADM2 LOC105373999 GPR15 AC020651.2 MORC1
TIGIT ENSG00000243276 CD80 CFAP91 ENSG00000285585 HCLS1 LOC124909425 RNA5SP139 RPL32P3 COL6A6 ENSG00000250129 LINC01391 RPL23AP41 SLC9A9 ENSG00000241879 SLC66A1LP SHOX2 MLF1 SCHIP1 ENSG00000244009 SLITRK3 LINC00578 LOC124900562 DVL3 ENSG00000289500
CHRD LINC02052 ENSG00000283390 FETUB LINC02043 AC080129.1 LINC02048 MIR3137 XXYLT1-AS2 RN7SL36P SMBD1P UBXN7-AS1 ENSG00000290937 NKX1-1 AC147067.1 AL121750.1 AC113615.1 ENSG00000286176 ENSG00000284847 AFAP1-AS1 CPZ ENSG00000258507 ENSG00000289849 AC133961.1 TMEM156
NSUN7 ENSG00000287182 AC108050.1 LOC124900848 ENSG00000242262 OCIAD2 ENSG00000285711 CXCL1 ENSG00000250339 ENSG00000233860 CXCL13 PRKG2-AS1 ENSG00000250677 ENSG00000249055 ADH1C DDIT4L DDIT4L-AS1 AC004053.1 TRAM1L1 ENSG00000250344 TUBAP10 AC078850.2 AC093916.1 PCDH10 RNU6-506P
MGARP INPP4B HHIP-AS1 HHIP MIR7849 LINC02273 RN7SL446P RNF175 GUCY1B1 NUDT19P5 LOC101928007 FSTL5 NPY1R LINC01179 DDX60 AGA-DT LOC124900824 ENSG00000283355 PDLIM3 SORBS2-AS1 TLR3 RNU6-1055P F11-AS1 RNA5SP174 LRRC14B
ENSG00000248949 LINC02982 SLC6A3 ENSG00000248118 ENSG00000250529 ADAMTS16 ADAMTS16-DT LINC02213 CDH6 PRLR EGFLAM-AS2 AC008964.1 FYB1 C9 CCL28 C5orf34 AC114956.1 AC008808.1 LINC02106 NDUFS4 ANKRD55-AS1 ANKRD55 PART1 ENSG00000273701 ENSG00000275634
LINC02057 LOC105378998 ENSG00000249352 ENSG00000250387 AC093278.2 LOC101060067 AC116337.4 ENSG00000251675 ANKRD34B ACOT12 ENSG00000205464 ENSG00000289462 MIR9-2 MEF2C-AS2 AC008522.1 ENSG00000248350 TICAM2 ENSG00000249249 ENSG00000272139 ZNF608 ENSG00000242814 LINC02240 ENSG00000279370 ACSL6 ENSG00000231585
ENSG00000281938 PDLIM4 ENSG00000229738 NEUROG1 SMIM32 CTB-1I21.1 GFRA3 AC104116.1 AC008667.1 PSD2 VTRNA1-1 ENSG00000292256 VTRNA1-2 PCDHGB5 POU4F3 HTR4 CCDC69 GLRA1 HAVCR2 MED7 ENSG00000244331 FABP6 GABRB2 LOC102546299 FBLL1
ENSG00000253858 ENSG00000253348 ENSG00000275038 ENSG00000289493 LINC01484 ENSG00000289731 ENSG00000290935 PFN3 ENSG00000253698 ENSG00000290043 SCGB3A1 FOXO1B AL033381.2 LINC02525 AL034376.2 AL136307.1 ENSG00000238221 MIR5689HG ERVFRD-1 STMND1 ENSG00000289097 CMAHP ENSG00000262400 H2BC1 H2AC1
SLC17A2 H3C3 H1-4 ENSG00000291338 H3C5P H3C7 H3C8 BTN1A1 ZNF204P H4C13 H3C11 AL358933.1 ZSCAN16-AS1 PGBD1 ENSG00000231162 ENSG00000287279 ENSG00000204709 AL662791.1 ZNF311 ENSG00000176998 HLA-V HLA-H ENSG00000230521 ENSG00000227262 HLA-K
AL662873.1 ENSG00000229068 POU5F1 ENSG00000271581 NCR3 AIF1 ABHD16A DDAH2 HSPA1A ENSG00000289637 ENSG00000285565 HLA-DQB1-AS1 RGL2 SCUBE3 ENSG00000288747 ETV7 ENSG00000224666 MIR3925 GPR166P PI16 MRPS18A LOC105375070 LOC124901321 CRISP2 KILH
HTR1B LCA5 AL391840.3 RPL35AP18 GJB7 LOC124901358 ENSG00000287683 ENSG00000289081 SIM1 ENSG00000218173 POPDC1 POPDC1-AS1 RPL35P3 METTL24 RPS19P5 Z99289.3 LOC105377953 LINC02541 RFX6 ENSG00000220139 LOC124901391 NKAIN2 ENSG00000286299 RSPO3 AL583803.1
LOC100421775 ENSG00000290029 ENSG00000226004 ENSG00000229922 ENSG00000257065 LOC100131041 ENSG00000228283 ENSG00000219487 AL031056.1 ZC3H12D AL391863.2 SNX9-AS1 SYNJ2-IT1 AL139330.1 ENSG00000292246 LOC112267969 RNU6-730P AL606970.5 LOC101929614 LOC442497 PRKAR1B-AS1 AC091729.2 ENSG00000205971 IMMP1LP3 LOC107986760
ENSG00000288792 MMD2 ENSG00000244167 ENSG00000236712 NXPH1 MIR1302-6 AC003986.2 IL6-AS1 GPNMB LOC100506236 HOXA2 HOXA10-HOXA9 ENSG00000278020 AC005013.1 TRIL AC004593.2 TRGV11 AMPH LINC01448 MIR6838 NACAD AC004869.2 VWC2 VSTM2A EGFR-AS1
ENSG00000232727 ZNF107 ENSG00000225969 ENSG00000279005 GTF2IRD2 RHBDD2 RNU6-863P SRRM3 ENSG00000233491 CLDN12 ENSG00000273299 AC002458.1 TFPI2 ENSG00000234695 GNG11 COL1A2 ZBED8L LOC105375423 ENSG00000289690 ENSG00000289691 ENSG00000225807 LRCH4 FBXO24 NAT16 ENSG00000278586
RASA4 KMT2E ENSG00000239569 ENSG00000271482 AC004917.1 ENSG00000226965 HRAT17 RNA5SP241 NDUFA5 ENSG00000186676 ENSG00000242162 MIR182 LINC00513 AC058791.1 AC015987.1 SVOPL ATP6V0A4 CLEC2L AC005692.2 AC004918.4 TRBV29-1 RNY4 RNY3 ZNF777 ENSG00000276538
ZNF775-AS1 LINC00996 GIMAP8 AOC1 LINC01287 SHH ENSG00000280266 VIPR2 DLGAP2 LOC401442 MIR3674 MIR4659B ENSG00000249050 MIR124-1 MIR1322 AF131216.5 ENSG00000255144 ENSG00000290829 AC145124.1 ENSG00000289145 ENSG00000277466 NAT1 LPL LOC105379311 DOK2
DMTN SFTPC LOC105379327 NKX2-6 AC012574.1 ENSG00000253290 LOC105379342 ENSG00000253615 AC025871.2 FBXO16 LINC02209 ENSG00000247134 AC124067.4 ENSG00000233170 AC087623.3 HTRA4 ADAM32 AC087518.1 ENSG00000254131 CHRNA6 ENSG00000248347 ENSG00000253817 RNA5SP531 ENSG00000279881 ENSG00000253702
NPBWR1 OPRK1 AC018607.1 SDCBP CLVS1 MIR124-2HG BHLHE22-AS1 TCF24 RNU6-1300P LOC124902076 NECAB1 MIR3150BHG MIR3150A MIR3150B AC068189.1 FBXO43 RPS20P23 ENSG00000253355 BAALC ENSG00000236939 LINC00536 ENPP2 AC100871.2 ENSG00000280035 LY6H
SLC39A4 FOXH1 AL158832.1 AL358976.2 RPS5P6 RPL7AP47 ENSG00000289969 HAUS6 PTENP1 PTENP1-AS SPMIP6 SPAG8 ENSG00000291170 LOC124906869 ENSG00000184523 AL512625.2 ADGRF5P1 ENSG00000234042 ENSG00000276386 FOXB2 SHC3 LINC02957 AL158071.4 ENSG00000229694 LOC105379829
ENSG00000225511 BARX1-DT ENSG00000225194 ENSG00000235494 FOXE1 GABBR2 RALGAPA1P1 ENSG00000234323 AL359552.1 RNA5SP293 FRRS1L C9orf152 ENSG00000227482 BRINP1 RN7SL187P PTGS1 LOC613206 GARNL3 ENSG00000234771 MIR219A2HG MIR219B MIR219A2 GPR107 ENSG00000289226 PRDM12
AL157938.4 SNORD24 ADAMTS13 SARDH SOHLH1 LOC107987142 ENSG00000274356 CLIC3 MT-TF MT-RNR1 PLCXD1 AL732314.4 ENSG00000289620 ARSL FRMPD4 BMX RAI2 BCLAF3 LANCL3 ENSG00000289122 LINC03053 ENSG00000288856 ENSG00000225238 RN7SL144P FUNDC1
RPL19P20 ZNF630 AC244636.3 NUDT10 TSPYL2 KLF8 ENSG00000233661 MTMR8 ZC3H12B ENSG00000230039 HEPH RNU6-394P OPHN1 TEX11 ZDHHC15 COX7B ENSG00000276892 CHM FAM133A NAP1L3 ARMCX3 TMSB15A SLC25A53 FAM199X LOC101928335
ENSG00000228532 ZCCHC12 RHOXF1P2 MEMO1P4 SASH3 ENSG00000274775 ENSG00000290740 ARHGAP36 LINC01201 CT55 GPR101 SLITRK4 FMR1NB AFF2 AC244197.2 GPR50 GPR50-AS1 PASD1 GABRQ PNCK RENBP SNORA70 MTCO3P12 MTATP8P1 MTATP6P1
AL645608.7 ENSG00000217801 MMP23B PRKCZ-AS1 AL139246.1 MMEL1 AL008733.1 MIR551A AL365330.1 ENSG00000233304 AL591163.1 LOC124900452 ENSG00000270282 RPL27P3 ENSG00000290109 AL928921.1 ENSG00000280113 AL357140.4 PEX14 MTOR-AS1 NPPA ENSG00000275915 RNU5E-4P RNU6-777P SNORA59A
AADACL3 AL357873.1 CELA2B SLC25A34 ENSG00000237938 TMEM82 ENSG00000224321 SRARP ARHGEF19 AL109627.1 LINC01783 RNU1-6P ENSG00000283773 AL049569.1 LINC02783 MIR3972 RCC2-AS1 ENSG00000236648 ENSG00000286064 ENSG00000240490 RNU4-28P PLA2G2F VWA5B1 LOC124903871 RNU7-200P
EIF4G3 AL031005.2 ENSG00000229106 ZPLD2P CD52 CRYBG2 LIN28A LOC124904769 AL137857.1 LDC1P AL136115.1 AL136115.3 ENSG00000278997 AL513327.3 RNA5SP42 GJB5 GPR199P COL8A2 AL353604.1 RSPO1 AL929472.3 ENSG00000273637 OXCT2P1 SNORA55 AL035404.2
ENSG00000213172 LOC100128362 AL391730.2 RPS15AP11 PPIAP36 TMEM275 ENSG00000290081 ENSG00000225762 AL691459.1 SLC5A9 BEND5 LOC105378710 AL162430.2 RNA5SP48 RAB3B AL591167.1 ENSG00000230953 ENSG00000280378 AL357673.2 TMEM61 LOC105378736 FYB2 AL445193.2 MYSM1 MIR4711
LOC101926964 AC099791.3 ANGPTL3 RPL19P3 ROR1-AS1 AL445205.1 ENSG00000231622 SGIP1 IL23R LHX8 ENSG00000181227 ENSG00000288543 MGC27382 LINC01361 DNAI3 COL24A1 CLCA4 ENSG00000224466 LOC105378842 ENSG00000289712 RPL5P6 AC092802.2 AL683887.1 UBE2WP1 GPR88
COL11A1 MIR7852 ENSG00000226822 RPL7L1P21 ENSG00000228703 AL450468.1 LINC01397 MRPL53P1 PTPN22 ENSG00000225650 ENSG00000232185 CD2 AL358072.1 ENSG00000224238 GAPDHP74 REG4 NOTCH2P1 SEC22B LOC124904631 ENSG00000290999 ENSG00000226067 ENSG00000281741 ENSG00000223495 KMT2CP3 ENSG00000290735
ENSG00000234571 LIX1L-AS1 RBM8A ENSG00000280778 ENSG00000289565 RNU1-151P ENSG00000230832 CCT8P1 FMO5 ENSG00000232265 ENSG00000285554 LOC112268239 CTXND2 MLLT11 AL391069.1 MRPL9 OAZ3 ENSG00000234614 LCE3A LCE2D S100A8 ENSG00000223599 NUP210L MIR190B PSMD8P1
TDRD10 SHE GBA1LP PKLR RHBG MIR9-1 AL590666.1 FCRL3 FCRL2 ENSG00000236957 LOC105371458 PYHIN1 RNA5SP60 KCNJ10 SLAMF7 APOA2 PCP4L1 ENSG00000289106 RNU6-481P RPS23P9 FCRLB RGS5-AS1 LMX1A AL596087.3 ADCY10
F5 ENSG00000226967 MIR3120 MIR214 MIR199A2 ENSG00000230630 Z97198.1 SERPINC1 AL008626.1 TNR ASTN1 BRINP2 ENSG00000213058 ENSG00000289432 ENSG00000224620 ENSG00000229407 AL358393.1 ZNF648 AL355482.2 RNASEL ENSG00000224040 ENSG00000226570 LAMC2 NMNAT2 APOBEC4
RN7SL654P ENSG00000233583 LINC01036 RGS2-AS1 PTPRC ENSG00000235121 LMOD1 ENSG00000232296 GPR37L1 LGR6 RNU6-89P MYBPH LAX1 LINC00303 REN KISS1 PLEKHA6 RNA5SP75 MIR135B RAB7B RUMY1 SRGAP2 AC244034.2 IL24 FCMR
C4BPA CDCA4P3 AL356275.1 ENSG00000287046 MIR205 ENSG00000224260 RNU5A-8P IPO8P1 AC105275.2 NTRAS AC011700.1 ENSG00000283518 KRT18P12 ESRRG ENSG00000229016 ENSG00000223375 ENSG00000225920 LINC01352 AL445423.1 ENSG00000236773 LOC124904530 ENSG00000237193 ENSG00000227711 PRSS38 MIR5008
ENSG00000280157 AL136379.1 GJC2 OBSCN RNA5S11 RNA5S13 ENSG00000282111 ACTA1 AL160004.1 TRIM67-AS1 ENSG00000229228 RNU4-77P AL360006.1 LOC124904553 AL161640.1 ENSG00000282097 ENSG00000227236 LYST-AS1 MTND5P18 KMO ENSG00000226750 LOC100129949 AKT3-IT1 ENSG00000232059 RNU6-947P
KIF26B-AS1 AL591848.3 ZNF669 ENSG00000286747 ENSG00000235818 LOC105373273 GCSAML OR6R1P LOC105373277 ENSG00000229703 AL357833.1 LOC107984195 AC025822.2 ENSG00000233117 AKR1C3 TUBAL3 LOC105376380 AL365356.1 ENSG00000289934 ENSG00000230121 ITIH5 ITIH2 AC044784.1 LOC105376419 RN7SKP37
AL158211.2 SPAG6 AL355501.1 RNU6-270P MIR604 AL590068.1 HMGB1P7 ENSG00000228816 ENSG00000283000 ENSG00000229485 LINC01264 FXYD4 ENSG00000226808 LINC02658 ENSG00000243349 ENSG00000277757 ENSG00000290529 ENSG00000289636 ANXA8 ENSG00000270369 AC245041.2 AC068898.2 FAM170B DRGX CHAT
SLC18A3 ENSG00000231588 ENSG00000270192 AL451049.1 ENSG00000289487 ENSG00000228065 RPL21P92 SRGN LOC124902444 ENSG00000232142 MIR7152 NUDT13 AC016394.2 CFAP70 RNU6-883P C10orf55 AL589863.2 AL731555.1 AL583852.1 DPY19L2P5 AL390786.1 LINC00858 MIR346 ENSG00000270874 MMRN2
ADIRF ENSG00000228055 LIPK LIPN MIR107 ENSG00000252993 ENSG00000288526 RNU6-271P NPM1P25 BLNK AL136181.1 GOLGA7B GOLGA7B-DT MIR1287 HPSE2 NKX2-3 NANOGP6 AL133215.1 LBX1 LINC03191 LOC124902567 RPS15AP29 CALHM3 AL162742.1 ENSG00000287779
MIR548E AL139120.1 LOC124900297 LINC02626 PNLIPRP3 PNLIPRP2 WDR11 WDR11-DT AC063960.2 RNU6-728P BX469938.1 MIR4296 DHX32 FANK1-AS1 AL390236.1 AL391869.1 FP565171.1 ENSG00000234311 LINC02870 CFAP46 ENSG00000224758 RPL5P28 NLRP6 IFITM5 IFITM1
ENSG00000251661 SCT CDHR5 AP006623.1 MUC6 LINC02688 MOB2 ENSG00000230834 MIR483 C11orf21 LOC105376520 AC131971.1 TSSC2 TRIM21 ENSG00000291144 KRT8P49 OR51A2 OR52E2 HBE1 OR52D1 ENSG00000290653 OR52B5P TRIM34 TRIM22 CCKBR
AC107884.2 TUB-AS1 AP006259.1 LOC124902827 ZBED5 ZBED5-AS1 KC877392.1 GALNT18-AS1 MIR8070 ENSG00000250640 INSC ENSG00000253072 AC087379.2 LINC02682 MIR6073 OTOG AC124301.1 SAA3P ENSG00000254966 MRGPRX10P NAV2-AS4 MIR8087 ENSG00000278045 ENSG00000277119 ENSG00000255427
EHF RPL18P8 AC021723.2 ENSG00000255109 HNRNPKP3 ALKBH3 ENSG00000246250 ACCSL LINC02704 SYT13 AC018716.2 CHST1 MIR4688 MADD-AS1 MIR4487 AC090559.2 C1QTNF4 ENSG00000254780 ENSG00000254879 ENSG00000254801 TRIM48 OR5M12P GLYATL1P1 GLYATL1-AS1 OR10V1
OR10Y1P TCN1 MS4A3 ZP1 AP003559.1 RPLP0P2 MIR6746 BEST1 EEF1DP8 SNORD28 LOC124900306 PLAAT4 PLAAT2 RNU6-45P AP006333.1 KCNK4 KCNK4-CATSPERZ CCDC88B SLC22A11 RPS16P6 MIR194-2HG MIR6750 ENSG00000270775 ENSG00000255200 ENSG00000278050
ENSG00000290061 MIR4690 GAL3ST3 CD248 NPAS4 ENSG00000179038 ENSG00000255949 GPR152 CABP4 MIR6752 ALDH3B2 AP002807.1 MYEOV AP007216.2 AP001271.1 DEFB131B ENSG00000256007 ENSG00000280269 ENSG00000255280 AP001922.3 AP003031.1 LINC02761 LINC02757 GDPD4 INTS4
ENSG00000288853 COX6A1P4 SNORA70E ENSG00000254522 ENSG00000269939 RPL32P24 AP000873.3 LOC124902727 HIKESHI MIR3166 NOX4 ENSG00000279056 ENSG00000261645 ENSG00000278953 ENSG00000255515 SNORA40 VSTM5 CWC15 RNA5SP347 CNTN5 TRPC6 ENSG00000270868 ENSG00000271600 MMP10 WTAPP1
ENSG00000255065 SLN ENSG00000287245 ENSG00000290078 LOC124902752 COLCA1 POU2AF1 ENSG00000255093 BTG4 MIR34C MIR34B RNA5SP351 AP002755.1 APOA5 LOC105369515 FXYD2 FXYD6-AS1 ENSG00000255239 ENSG00000254621 HYOU1-AS1 ABCG4 LOC124900316 RNF26 ENSG00000254935 LOC124902828
OR8G7P ENSG00000254941 ROBO4 LOC105369558 KIRREL3 LOC101929473 ENSG00000254591 LINC02725 ENSG00000288975 ENSG00000236616 AP002856.3 OPCML ENSG00000279711 AP000911.1 ENSG00000254481 LINC02706 ENSG00000256540 LINC00942 ENSG00000287698 ENSG00000290063 RPS15P7 AKAP3 NDUFA9 ENSG00000255639 GALNT8
AC006063.1 KCNA5 LPAR5 ING4 AC125494.1 GNB3 C1R ENSG00000285142 ENSG00000255581 ZNF705A AICDA CLECL1P CLEC9A ENSG00000256803 CLEC1A KLRC2 ENSG00000255641 KLRC1 LINC02366 TAS2R12P LINC01252 ENSG00000290048 ENSG00000214772 ART4 ENSG00000256879
LINC02955 RN7SL38P FAM133GP AC022367.1 LMNTD1 AC019209.3 AC009509.2 RNU5F-4P LINC02963 ABCD2 PDZRN4 AC079684.1 TWF1 MESDP1 AC008035.1 MIR4698 AC008083.3 AC008083.2 ENSG00000257906 AC004241.4 ENSG00000258051 LYLDT1 AC117498.1 DHH PRPH
ENSG00000258104 FAIM2 AQP5 RNU6-769P TMPRSS12 TMT1A ENSG00000289695 ENSG00000271596 SLC4A8-AS1 ANKRD33 NR4A1AS ENSG00000257989 KRT75 AC055716.3 ENSG00000257125 ENSG00000241146 HOXC6 ENSG00000250654 SMUG1 ENSG00000257477 TMT1B RDH5 SARNP RAB5B SLC39A5
MYO1A LRP1-AS DTX3 RNU6-279P AC025576.2 MIR548C MIR548Z AC026124.2 HMGA2-AS1 NTAN1P3 SAXO6 ENSG00000257818 AC020656.2 LYZ AC020656.1 ENSG00000289283 PTPRR AC090109.1 ENSG00000257723 ENSG00000198923 AC011611.2 LNCOG ENSG00000257894 ENSG00000258815 ENSG00000289384
AC009522.1 ENSG00000258290 LINC02392 LOC105369908 LINC02412 RN7SKP263 AC073655.3 MIR7844 FAM149DP ENSG00000251844 SLC9A7P1 SPIC RPL9P24 ENSG00000258288 AC084364.3 ENSG00000257681 EID3 ENSG00000277715 AC079385.2 ENSG00000257129 LOC124900333 ENSG00000280110 AC084876.1 ENSG00000286220 ENSG00000290863
ENSG00000229186 AC073575.2 DTX1 LHX5 ENSG00000257935 LINC01234 TBX5 LOC124900329 MIR620 AC079384.2 MIR4472-2 NOS1 AC131159.2 LOC105370024 TMEM233 AC004263.2 AC004263.1 RNU4-1 AC003982.1 COQ5 ENSG00000289401 MIR7107 AC069503.1 HCAR3 ENSG00000280120
AC068790.6 LOC124903045 AC073593.2 RNU6-927P AC122688.2 ENSG00000280117 AC122688.5 LINC00939 LINC02826 ENSG00000249345 AC079949.6 ENSG00000256292 ENSG00000256971 ENSG00000280051 AC130404.1 AC135388.1 RIMBP2 ENSG00000279650 ENSG00000256151 ENSG00000279993 ADGRD1 ENSG00000230294 ENSG00000256209 AC138466.3 ENSG00000279704
ENSG00000280150 MIR6763 CNN2P12 ENSG00000260131 GJB6 RPLP1P13 LOC124903135 MIR2276 RNY1P7 RPL26P34 AL391560.2 AMER2 LINC00463 LINC01053 AL160035.1 ENSG00000229609 ENSG00000236094 MEDAG ENSG00000270008 NDE1P2 ENSG00000228036 CHCHD2P11 ENSG00000233259 TNFSF11 DNAJC15
AL161714.1 ENSG00000139656 TSC22D1-AS1 SNORA31 ERICH6B SIAH3 ENSG00000205105 ENSG00000230243 RN7SL700P LINC00462 AL158195.1 ENSG00000285160 MIR759 ENSG00000225510 LINC00458 AL442636.1 AL445288.1 ENSG00000225249 OR7E156P LOC102723968 LINC00355 ENSG00000214266 ENSG00000225263 ENSG00000232380 ENSG00000226554
DACH1 LOC124903185 RNY3P7 AL590681.1 BRD7P5 CLDN10-AS1 ENSG00000234267 FTLP8 SLC15A1 ENSG00000218502 MIR623 CLYBL-AS1 LINC00554 AL359436.1 MYO16 AL161431.1 LOC101927712 SOX1 ENSG00000229520 LINC00454 LOC100422528 SSBP3P5 ENSG00000259130 SLC39A2 LOC101929718
RNASE8 TRAV3 TRAV13-2 TRAV31 TRAV32 ENSG00000256221 TRAJ54 TRAJ53 TRAJ55 TRD-AS1 TRAJ52 TRAJ41 TRAJ26 TRAJ1 ENSG00000270433 SLC22A17 EFS MYH7 AP1G2-AS1 ENSG00000258887 AL136295.2 ADCY4 AL161663.2 RPS27AP4 ENSG00000257126
LINC03199 AL133372.2 G2E3-AS1 AL161851.2 RPL23AP8 ENSG00000253563 ENSG00000258636 ENSG00000289436 LINC00871 LOC100422641 ENSG00000289531 PTGDR ENSG00000258469 AL158801.3 TBPL2 LOC101927690 RNU6-341P ENSG00000258692 LINC03033 LINC01303 AL390816.1 MIR7855 MIR4706 LINC02324 RPL21P7
AL355076.2 RPL21P8 RDH12 RPL7AP6 RNU2-51P ADAM21 SYNJ2BP SYNJ2BP-COX16 ADAM20 AC004817.2 MIR7843 LINC02274 VSX2 VRTN AC007686.4 ZDHHC22 NGB LOC105370586 CEP128 LINC02328 ENSG00000258826 AL137230.1 ENSG00000258544 PSMC1 LINC02321
ENSG00000258446 SERPINA6 SERPINA3 AL121612.1 ENSG00000287111 LOC124903372 ENSG00000277468 LOC105370645 AL137786.2 HHIPL1 ENSG00000271198 ENSG00000258504 AL157871.6 RN7SKP92 DLK1 MEG3 MIR337 ENSG00000225746 RTL1 LOC124903417 LOC124903420 LOC124903422 LOC105370670 AL355836.2 ENSG00000258404
LINC00239 ENSG00000259013 RNU6-244P ENSG00000259515 ENSG00000289917 ENSG00000259374 RPL21P13 ENSG00000258851 AL049840.5 ENSG00000270591 LINC02280 AL583722.4 VESTAR PLD4 GPR132 AL512356.4 ENSG00000230157 IGHM MIR4539 IGHV4-4 IGHV3-22 IGHV3-23 IGHVIII-25-1 IGHV4-28 IGHV3-41
IGHV3-48 IGHVII-49-1 IGHV4-55 IGHV7-56 IGHV3-57 IGHV3-63 IGHV3-73 IGHVII-78-1 HERC2P3 GOLGA6L6 LOC124900632 PDCD6IPP1 ENSG00000259425 ENSG00000291163 GOLGA6L2 SNORD115-36 MIR4715 AC100836.1 ENSG00000291258 LCIIAR ULK4P3 LINC02249 SCG5 AC123768.5 RYR3
RYR3-DT TUBAP11 AQR ENSG00000280396 AC078909.2 ENSG00000276107 ENSG00000259307 AC020661.4 AC073657.1 PLA2G4D TGM5 DUOXA1 SPPL2A GLDN LOC101928499 WDR72 ENSG00000259301 UNC13C ENSG00000260870 LIPC AC092756.1 RPL21P117 FOXB1 ENSG00000289162 AC037433.1
C2CD4B ENSG00000291020 LOC124900364 AC100830.2 AC100830.3 AC103691.1 RASL12 AC011939.2 AC013564.1 AC093334.1 SMASR ENSG00000260109 CALML4 ENSG00000259286 MIR629 AC026583.1 AC009434.1 AC009269.5 TMEM202 LINC02259 DNM1P33 LOC124903523 ENSG00000277718 MIR6881 ENSG00000286696
ENSG00000261606 ENSG00000288901 ENSG00000261779 ENSG00000260892 LOC101929457 LOC105370906 ENSG00000290667 AC104758.2 CRABP1 ANKRD34C RNU6-380P ENSG00000259461 AC024270.3 AC103876.1 ENSG00000259404 ENSG00000259609 ENSG00000291062 UBE2Q2P12 LOC102724135 ENSG00000291028 ENSG00000285667 ENSG00000286505 ENSG00000259630 AC021739.5 ACAN
ENSG00000259441 MIR5094 ENSG00000259273 ZNF710-AS1 ENSG00000258611 AC108457.1 ENSG00000258971 ENSG00000257060 LINC02253 AC026523.1 ENSG00000287321 SPATA41 ENSG00000259205 LOC102723335 AC015712.7 AC090907.3 RNU6-807P UBE2Q2P13 HBZ HBZP1 PDIA2 AL022341.2 AC009041.1 ENSG00000260403 TPSD1
